Organism: Xenopus tropicalis
Source: Alliance of Genome Resources disease annotations
Evidence codes: IEA electronic annotation

Associated genes (1):
- knl1 (kinetochore scaffold 1): implicated via orthology, IEA based on KNL1 (Hsa)

Disease: primary autosomal recessive microcephaly 4
A primary autosomal recessive microcephaly that has material basis in homozygous or compound heterozygous mutation in the KNL1 gene on chromosome 15q15.
Identifier: DOID:0070291
Synonyms: CASC5 & KNL1-RELATED DISORDERS; MCPH4
Parent terms: is a autosomal recessive primary microcephaly
